GO term: leukocyte aggregation
Species: Mus musculus
Database: Gene Ontology annotations
Description: The adhesion of one leukocyte to one or more other leukocytes via adhesion molecules.
Identifier: GO:0070486
Synonyms: immune cell aggregation; leucocyte aggregation; white blood cell aggregation; white corpuscle aggregation
Parent terms: is a leukocyte cell-cell adhesion
Child terms with annotated genes: monocyte aggregation (6); neutrophil aggregation (3); lymphocyte aggregation (4)
Aspect: biological process
Evidence codes: IEA electronic annotation; ISO sequence orthology; ISS sequence or structural similarity

Genes annotated directly (1):
- Sema4d (sema domain, immunoglobulin domain (Ig), transmembrane domain (TM) and short cytoplasmic domain, (semaphorin) 4D): involved in, ISS; IEA; ISO

Further genes annotated to more specific terms (13):
Bmp7, Cd44, Cd47, Cfh, Gm5849, Il1b, Jam2, Msn, Rac2, S100a8, S100a9, Stk10, Thbs1
